# engulfment of apoptotic cell

Organism: Drosophila melanogaster
Source: Gene Ontology annotations
Aspect: biological process
Evidence codes: IBA biological aspect of ancestor; IDA direct assay; IMP mutant phenotype

The removal of the apoptotic cell by phagocytosis, by a neighboring cell or by a phagocyte.

Genes annotated directly (9):
- bsk (basket): involved in, IMP PMID:22992958
- CG18635 (uncharacterized protein): involved in, IBA
- CG32579 (uncharacterized protein): involved in, IBA
- crq (croquemort): involved in, IDA PMID:8630729
- drpr (draper): involved in, IMP PMID:22992958; IBA
- egr (eiger): involved in, IMP PMID:22992958
- hep (hemipterous): involved in, IMP PMID:22992958
- Mekk1 (Mekk1): involved in, IMP PMID:22992958
- NimC4 (Nimrod C4): involved in, IMP PMID:23754750

Identifier: GO:0043652
Synonyms: engulfment of apoptotic cell corpse; engulfment of cell corpse
Parent terms: is a phagocytosis, engulfment; part of apoptotic cell clearance
